Organism: Saccharomyces cerevisiae S288C
Source: Gene Ontology annotations
Aspect: molecular function
Evidence codes: IBA biological aspect of ancestor; IEA electronic annotation; IMP mutant phenotype; RCA reviewed computational analysis

Genes annotated directly (1):
- BNA1: enables, IMP PMID:9539135; IEA; IBA; RCA (part of NAD+ biosynthetic process; occurs in cytosol; has input dioxygen; has input 3-hydroxyanthranilate; has output hydron); 1 more

GO term: 3-hydroxyanthranilate 3,4-dioxygenase activity
Catalysis of the reaction: 3-hydroxyanthranilate + O2 = cis,cis-2-amino-3-(3-oxoprop-1-enyl)but-2-enedioate + H+.
Identifier: GO:0000334
Parent terms: is a oxidoreductase activity, acting on single donors with incorporation of molecular oxygen, incorporation of two atoms of oxygen
